Organism: Homo sapiens
Source: Enrichr library Rummagene signatures
Set type: gene sets mined from supplementary tables of open-access papers
Resource: https://rummagene.com/

Labelled up (161):
HOMER3, CD9, TNRC18, THBS3, CROT, ALCAM, LRRC20, LAMB1, HPSE, TBC1D9, IL1R1, TMCO4, NFE2L3, RING1, SURF1, TMEM243, COL5A1, SLC40A1, MAFK, SHANK3, CFAP68, PTPRU, CCDC3, ATP1A1, MRPS10,
TAGLN2, PLP2, CORO2A, VANGL2, STEAP3, EFNA4, PPIC, HMOX1, SOX8, F11R, STX6, AKR1C2, GLTP, NOTCH1, CRISPLD1, AKR1C4, ATL3, IGFBP6, ADRM1, SLC61A1, ADA, PITPNM1, LIFR, ALAS1, CERT1,
SLC25A24, CDK18, RILP, ISG15, DDR1, KCNMB4, DHRS3, CBX7, SOCS3, FSCN1, RAB11FIP4, CLIC1, PFKP, TRIM27, HK1, NFASC, SIRT2, CRAT, IFNAR1, IRF1, AKR1C1, TMED9, PLEKHA2, CAPN5, EPS8,
SP110, CRYZ, DMKN, USE1, ANXA1, RGS19, RNF31, CCNO, SERINC2, SPARC, LGALS3BP, GPKOW, PEPD, FOXK1, ZNF12, MYO6, GUCY1A1, SULF2, ZBTB4, AKR1C3, BIN1, RBP1, REEP2, HTRA1, BDP1,
CDKN2A, SOX18, CDC42EP3, REEP5, FLYWCH1, TMC6, FXYD5, UBA7, CHST2, TTYH2, VAMP8, SH3BP5L, BAIAP2L1, PPP3CA, PTPRF, FBXO2, GM2A, MVP, LHFPL6, SYPL1, TNIP1, ACTA2, LMNA, NAA20, HIVEP2,
RHBDF1, OST4, TCF7L1, CAMSAP2, CPQ, AEBP1, PCBP4, EEIG2, DNAJB1, SH3BGRL3, MKLN1, SSH3, SNX3, COL18A1, SFXN3, SPATS2L, STMN3, UBE2L6, MICAL1, TMEM54, MTX3, SACK1H, P4HA2, ATP2B4, KLF13,
EXOC2, CARMIL1, RHOC, SLC27A3, RBM38, IMPDH1, SLC66A3, KMT5B, MYO1D, ENTREP3, TBKBP1

Set: PMC9044796-13048 2022 986 MOESM1 ESM.xlsx-up GSE73935 1-logFC
Study: PMC9044796, GSE73935
